# P00059 p53 pathway

Organism: Mus musculus
Source: miEAA, miRWalk Pathways mature

microRNAs (52):
- mmu-miR-217-5p
- mmu-miR-297a-5p
- mmu-miR-181a-5p
- mmu-miR-291a-3p
- mmu-miR-425-5p
- mmu-miR-324-3p
- mmu-miR-362-5p
- mmu-miR-223-3p
- mmu-miR-449a-5p
- mmu-miR-34b-5p
- mmu-miR-203-3p
- mmu-miR-122-5p
- mmu-miR-21a-5p
- mmu-miR-486a-5p
- mmu-miR-295-3p
- mmu-miR-709
- mmu-let-7b-5p
- mmu-miR-18a-5p
- mmu-miR-124-3p
- mmu-miR-103-3p
- mmu-miR-34a-5p
- mmu-miR-93-5p
- mmu-miR-30e-5p
- mmu-miR-132-3p
- mmu-miR-205-5p
- mmu-miR-92a-3p
- mmu-miR-106b-5p
- mmu-miR-199a-5p
- mmu-miR-302d-3p
- mmu-miR-216a-5p
- mmu-miR-15a-5p
- mmu-mir-29a
- mmu-miR-149-5p
- mmu-mir-132
- mmu-miR-214-3p
- mmu-miR-294-3p
- mmu-miR-24-3p
- mmu-miR-7b-5p
- mmu-miR-19b-3p
- mmu-miR-340-5p
- mmu-miR-291b-3p
- mmu-miR-301b-3p
- mmu-miR-101a-3p
- mmu-miR-26a-5p
- mmu-miR-17-5p
- mmu-miR-146a-5p
- mmu-miR-126a-3p
- mmu-miR-195a-5p
- mmu-miR-16-5p
- mmu-miR-451a
- mmu-miR-20a-5p
- mmu-miR-9-5p
